Organism: Schizosaccharomyces pombe
Source: PomBase single-locus phenotype annotations

Genes whose perturbation gives this phenotype (4):
- alp7 (kinetochore-associated protein Alp7): alp7-5A-a (amino_acid_mutation, Not assayed or wild type, microscopy) PMID:24790093
- ght5 (plasma membrane high-affinity glucose/fructose:proton symporter Ght5): ght5delta (deletion, microscopy) PMID:35286199
- skb15 (p21-activated protein kinase inhibitor Skb15): skb15+ (wild_type, Overexpression, microscopy) PMID:11389855
- klp6 (kinesin-8 family plus-end directed microtubule motor Klp6): klp5N/klp6C (fusion_or_chimera, Not assayed or wild type, microscopy) PMID:18799626

Phenotype: interphase microtubules present during mitosis
A physical cellular phenotype observed in the vegetative growth phase of the life cycle in which the long cytoplasmic microtubules characteristic of interphase cells remain present after mitosis begins and the mitotic spindle forms.
Identifier: FYPO:0003227
Synonyms: interphase cytoplasmic microtubules present during mitosis; interphase microtubules present during mitosis during vegetative growth; interphase microtubules present during mitotic nuclear division
Parent terms: is a abnormal microtubule cytoskeleton during vegetative growth
